proteolysis
Homo sapiens, Harmonizome dataset GO Biological Process Annotations 2015

The hydrolysis of proteins into smaller polypeptides and/or amino acids by cleavage of their peptide bonds. (Gene Ontology, GO_0006508)

Link: http://amigo.geneontology.org/amigo/term/GO:0006508
Set type: biological process

Genes (896):
ACE, ACE2, ACR, ACY1, ADAM10, ADAM11, ADAM12, ADAM15, ADAM17, ADAM18, ADAM19, ADAM2, ADAM20, ADAM21, ADAM22, ADAM23, ADAM28, ADAM29, ADAM30, ADAM32, ADAM33, ADAM7, ADAM8, ADAM9, ADAMDEC1,
ADAMTS1, ADAMTS10, ADAMTS12, ADAMTS13, ADAMTS14, ADAMTS15, ADAMTS16, ADAMTS17, ADAMTS18, ADAMTS19, ADAMTS2, ADAMTS20, ADAMTS3, ADAMTS4, ADAMTS5, ADAMTS6, ADAMTS7, ADAMTS8, ADAMTS9, ADAMTSL1, ADAMTSL2, ADAMTSL3, ADAMTSL4, ADAMTSL5, ADGB,
AEBP1, AFG3L2, AGA, AGAP3, AGBL1, AGBL2, AGBL3, AGBL4, AGBL5, AGTPBP1, ALG13, AMFR, AMZ1, AMZ2, ANAPC1, ANAPC10, ANAPC11, ANAPC2, ANAPC4, ANAPC5, ANAPC7, ANPEP, AOPEP, APC, APEH,
APH1A, APH1B, ARIH1, ARRB1, ARRB2, ASPRV1, ASRGL1, ASTL, ATG4A, ATG4B, ATG4C, ATG4D, ATP23, ATP6AP2, ATXN3, ATXN3L, AURKA, AURKB, AZU1, BACE1, BACE2, BAG6, BAP1, BFAR, BIRC2,
BLMH, BMAL1, BMP1, BRCC3, BTRC, BUB1B, BUB3, C1R, C1RL, C1S, C2, CACUL1, CAPN1, CAPN10, CAPN11, CAPN12, CAPN13, CAPN14, CAPN15, CAPN2, CAPN3, CAPN5, CAPN6, CAPN7, CAPN8,
CAPN9, CAPNS1, CAPNS2, CASP1, CASP10, CASP12, CASP14, CASP2, CASP3, CASP4, CASP5, CASP6, CASP7, CASP8, CASP9, CCNB1, CCNF, CD46, CDC16, CDC20, CDC23, CDC26, CDC27, CDC34, CDK1,
CDK2, CELA1, CELA2A, CELA2B, CELA3A, CELA3B, CFB, CFD, CFI, CFLAR, CHFR, CHMP1A, CHMP4B, CHMP4C, CIT, CLCA1, CLCA2, CLCA4, CLOCK, CLPP, CLPX, CLTRN, CMA1, CNDP1, CNDP2,
COPS3, COPS5, CORIN, CPA1, CPA2, CPA3, CPA4, CPA5, CPA6, CPB1, CPB2, CPD, CPE, CPM, CPN1, CPO, CPQ, CPS1, CPVL, CPXM1, CPXM2, CPZ, CRBN, CTRB2, CTRC,
CTRL, CTSA, CTSB, CTSC, CTSD, CTSE, CTSF, CTSG, CTSH, CTSK, CTSL, CTSO, CTSS, CTSV, CTSW, CTSZ, CUL1, CUL2, CUL3, CUL4A, CUL4B, CUL5, CUL7, CUL9, CYLD,
DAG1, DCD, DDB1, DDI1, DDI2, DDIT3, DERL1, DERL2, DERL3, DESI1, DESI2, DHH, DLD, DNAJB9, DNAJC10, DNAJC3, DNPEP, DPEP1, DPEP2, DPEP3, DPP10, DPP3, DPP4, DPP6, DPP7,
DPP8, DPP9, DTL, ECE1, ECE2, ECEL1, ECPAS, ECRG4, EDEM1, EDEM3, EIF3F, ELANE, ELOC, ENC1, ENDOU, ENPEP, ERAP1, ERAP2, ERCC8, ERLIN1, ERLIN2, ERMP1, ESPL1, F10, F11,
F12, F2, F5, F7, F8, F9, FAF1, FAM76B, FAP, FBXL12, FBXL15, FBXL19, FBXL2, FBXL3, FBXL4, FBXL5, FBXL6, FBXL7, FBXO11, FBXO2, FBXO21, FBXO22, FBXO3, FBXO31, FBXO4,
FBXO45, FBXO5, FBXO6, FBXO7, FBXO8, FBXO9, FBXW11, FBXW2, FBXW4, FBXW5, FBXW7, FBXW9, FOLH1, FOLH1B, FOXRED2, FURIN, FZR1, GAS6, GCA, GGH, GGT1, GGT5, GGT6, GGT7, GSK3A,
GZMA, GZMB, GZMH, GZMK, GZMM, HABP2, HDAC6, HECTD3, HERPUD1, HGF, HGFAC, HM13, HMCES, HPN, HSP90B1, HSPA5, HTRA1, HTRA2, HTRA3, HTRA4, IDE, IHH, IMMP1L, IMMP2L, ISG15,
ITCH, JKAMP, JOSD1, JOSD2, KAT5, KCTD10, KCTD13, KEAP1, KEL, KIF14, KLHL20, KLHL42, KLK1, KLK10, KLK11, KLK12, KLK13, KLK14, KLK15, KLK2, KLK3, KLK4, KLK5, KLK6, KLK7,
KLK8, KLK9, KLKB1, KY, LAP3, LCN1, LGMN, LMLN, LNPEP, LONP1, LONP2, LONRF1, LONRF2, LONRF3, LRP8, LTA4H, LTF, LVRN, MAD2L1, MALT1, MAN1B1, MASP1, MASP2, MBTPS1, MBTPS2,
MEP1A, MEP1B, METAP1, METAP1D, METAP2, MIPEP, MME, MMEL1, MMP1, MMP10, MMP11, MMP12, MMP13, MMP14, MMP15, MMP16, MMP17, MMP19, MMP2, MMP20, MMP21, MMP23B, MMP24, MMP25, MMP26,
MMP27, MMP28, MMP3, MMP7, MMP8, MMP9, MPND, MST1, MST1L, MTA1, MVB12A, MVB12B, MYH9, MYRF, MYSM1, NAALAD2, NAALADL1, NAPSA, NCSTN, NDEL1, NDFIP1, NEDD4, NEDD4L, NEDD8, NEK2,
NFE2L2, NFKB1, NGFR, NHLRC1, NLN, NPEPL1, NPEPPS, NPLOC4, NR1D1, NRDC, NRIP2, NRIP3, NSFL1C, NUB1, NUDT16, OLR1, OMA1, OS9, OTUB1, OTUB2, OTUD1, OTUD3, OTUD4, OTUD5, OTUD6A,
OTUD6B, OTUD7A, OTUD7B, OTULIN, OVCH1, P2RX7, P4HB, PAPLN, PAPPA, PAPPA2, PARK7, PARL, PCBP2, PCNP, PCOLCE, PCSK1, PCSK2, PCSK4, PCSK5, PCSK6, PCSK7, PCSK9, PCYOX1, PCYOX1L, PDCD6,
PDCD6IP, PDIA3, PEF1, PEPD, PGA4, PGA5, PGC, PGPEP1, PGPEP1L, PHEX, PIGK, PINK1, PIP, PITRM1, PLAT, PLAU, PLG, PLK1, PM20D1, PMAIP1, PML, PMPCA, PMPCB, PPP2CB, PPP2R5C,
PRCP, PREP, PREPL, PRKCQ, PRKN, PROC, PROS1, PROZ, PRPF19, PRSS1, PRSS12, PRSS16, PRSS2, PRSS21, PRSS22, PRSS27, PRSS3, PRSS33, PRSS36, PRSS37, PRSS38, PRSS41, PRSS42P, PRSS45P, PRSS46P,
PRSS48, PRSS50, PRSS53, PRSS54, PRSS55, PRSS56, PRSS57, PRSS58, PRSS8, PRTN3, PSEN1, PSEN2, PSENEN, PSMA1, PSMA2, PSMA3, PSMA4, PSMA5, PSMA6, PSMA7, PSMA8, PSMB1, PSMB10, PSMB11, PSMB2,
PSMB3, PSMB4, PSMB5, PSMB6, PSMB7, PSMB8, PSMB9, PSMC1, PSMC2, PSMC3, PSMC4, PSMC5, PSMC6, PSMD1, PSMD10, PSMD11, PSMD12, PSMD13, PSMD14, PSMD2, PSMD3, PSMD4, PSMD5, PSMD6, PSMD7,
PSMD8, PSMD9, PSME1, PSME2, PSME3, PSME4, PSMF1, PTPN23, PTTG1, RAD23A, RAD23B, RBCK1, RBMX, RBP3, RBX1, RCE1, RELA, RELN, REN, RET, RFFL, RHBDD1, RHBDD2, RHBDD3, RHBDF1,
RHBDF2, RHBDL1, RHBDL2, RHBDL3, RLIM, RNF103, RNF111, RNF115, RNF121, RNF126, RNF168, RNF175, RNF187, RNF20, RNF216, RNF34, RNF4, RNF40, RNF41, RNF5, RNF6, RNF8, RNPEP, RNPEPL1, RPS27A,
SCPEP1, SCRN1, SCRN2, SCRN3, SDF2L1, SEC11A, SEC11C, SEC61B, SEL1L, SELENOS, SENP1, SENP2, SENP3, SENP5, SENP6, SENP7, SENP8, SFRP1, SHH, SIAH1, SIAH2, SIAH3, SIRT1, SIRT2, SKP1,
SKP2, SMURF1, SMURF2, SOCS6, SPCS1, SPCS2, SPCS3, SPG7, SPOP, SPOPL, SPPL2A, SPPL2B, SPPL2C, SPPL3, SQSTM1, SRI, ST14, STAMBP, STAMBPL1, STT3B, STUB1, SUFU, SYVN1, TAF2, TASP1,
TBL1X, TBL1XR1, TENM3, TENM4, TGFB1I1, THOP1, THSD4, TINAG, TINAGL1, TLL1, TLL2, TMEM59, TMEM67, TMPRSS11A, TMPRSS11B, TMPRSS11D, TMPRSS11E, TMPRSS11F, TMPRSS12, TMPRSS13, TMPRSS15, TMPRSS2, TMPRSS3, TMPRSS4, TMPRSS5,
TMPRSS6, TMPRSS7, TMPRSS9, TNFAIP1, TNFAIP3, TOM1L1, TOPORS, TOR1A, TPP1, TPP2, TPSAB1, TPSD1, TPSG1, TRABD2A, TRABD2B, TRAF6, TRAPPC12, TRHDE, TRIM13, TRIM38, TRIM63, TRIM9, TRPC4AP, TSG101, TTC3,
TYSND1, UBA1, UBA3, UBA52, UBA6, UBA7, UBAP1, UBB, UBC, UBD, UBE2A, UBE2B, UBE2C, UBE2D1, UBE2D2, UBE2D3, UBE2E1, UBE2G1, UBE2G2, UBE2H, UBE2I, UBE2J1, UBE2J2, UBE2K, UBE2L3,
UBE2L6, UBE2N, UBE2R2, UBE2S, UBE2U, UBE2W, UBE3A, UBE4A, UBE4B, UBR1, UBR2, UBR3, UBR5, UBXN1, UBXN11, UBXN2A, UBXN2B, UBXN8, UCHL1, UCHL3, UCHL5, UFD1, UFSP1, UFSP2, UHRF2,
UNC5CL, UQCRC2, USP1, USP10, USP11, USP12, USP13, USP14, USP15, USP16, USP17L1, USP17L10, USP17L11, USP17L12, USP17L13, USP17L17, USP17L18, USP17L19, USP17L2, USP17L20, USP17L21, USP17L22, USP17L3, USP17L4, USP17L5,
USP17L7, USP17L8, USP18, USP19, USP2, USP20, USP21, USP22, USP24, USP25, USP26, USP27X, USP28, USP29, USP3, USP30, USP31, USP32, USP33, USP34, USP35, USP36, USP37, USP38, USP39,
USP4, USP40, USP42, USP43, USP44, USP45, USP46, USP47, USP48, USP49, USP5, USP50, USP51, USP53, USP54, USP6, USP7, USP8, USP9X, USP9Y, USPL1, VCP, VCPIP1, VHL, VPS28,
VPS37A, VPS4A, VPS4B, WFDC2, WFS1, WNT1, WWP1, WWP2, WWTR1, XBP1, XPNPEP1, XPNPEP2, XPNPEP3, YBEY, YME1L1, YOD1, ZFYVE9, ZMPSTE24, ZNRF1, ZNRF3, ZSWIM9
